Organism: Homo sapiens
Source: miEAA, RNALocate mature

microRNAs (861):
hsa-let-7a-2-3p, hsa-let-7a-3p, hsa-let-7a-5p, hsa-let-7b-3p, hsa-let-7b-5p, hsa-let-7c-3p, hsa-let-7c-5p, hsa-let-7d-3p, hsa-let-7d-5p, hsa-let-7e-3p, hsa-let-7e-5p, hsa-let-7f-1-3p, hsa-let-7f-2-3p, hsa-let-7f-5p, hsa-let-7g-3p, hsa-let-7g-5p, hsa-let-7i-3p, hsa-let-7i-5p, hsa-miR-1-3p, hsa-miR-100-5p, hsa-miR-101-3p, hsa-miR-101-5p, hsa-miR-103a-2-5p, hsa-miR-103a-3p, hsa-miR-103b,
hsa-miR-105-3p, hsa-miR-105-5p, hsa-miR-106a-3p, hsa-miR-106a-5p, hsa-miR-106b-3p, hsa-miR-106b-5p, hsa-miR-107, hsa-miR-10a-3p, hsa-miR-10a-5p, hsa-miR-10b-3p, hsa-miR-10b-5p, hsa-miR-1178-3p, hsa-miR-1180-3p, hsa-miR-1180-5p, hsa-miR-1185-1-3p, hsa-miR-1197, hsa-miR-1200, hsa-miR-1202, hsa-miR-1203, hsa-miR-1204, hsa-miR-122-5p, hsa-miR-1224-3p, hsa-miR-1224-5p, hsa-miR-1225-3p, hsa-miR-1225-5p,
hsa-miR-1226-5p, hsa-miR-1227-3p, hsa-miR-1228-3p, hsa-miR-1228-5p, hsa-miR-1229-3p, hsa-miR-122b-5p, hsa-miR-1231, hsa-miR-1233-3p, hsa-miR-1234-3p, hsa-miR-1236-3p, hsa-miR-1237-3p, hsa-miR-1238-3p, hsa-miR-124-3p, hsa-miR-124-5p, hsa-miR-1246, hsa-miR-1247-5p, hsa-miR-1249-3p, hsa-miR-1249-5p, hsa-miR-1251-3p, hsa-miR-1251-5p, hsa-miR-1256, hsa-miR-125a-3p, hsa-miR-125a-5p, hsa-miR-125b-1-3p, hsa-miR-125b-2-3p,
hsa-miR-125b-5p, hsa-miR-126-3p, hsa-miR-126-5p, hsa-miR-1260a, hsa-miR-1260b, hsa-miR-1263, hsa-miR-1264, hsa-miR-1266-5p, hsa-miR-1268a, hsa-miR-127-3p, hsa-miR-127-5p, hsa-miR-1271-5p, hsa-miR-1275, hsa-miR-1277-5p, hsa-miR-128-1-5p, hsa-miR-128-2-5p, hsa-miR-128-3p, hsa-miR-1281, hsa-miR-1284, hsa-miR-1285-3p, hsa-miR-1287-5p, hsa-miR-129-1-3p, hsa-miR-129-2-3p, hsa-miR-129-5p, hsa-miR-1290,
hsa-miR-1292-5p, hsa-miR-1294, hsa-miR-1296-3p, hsa-miR-1296-5p, hsa-miR-1298-3p, hsa-miR-1298-5p, hsa-miR-1304-3p, hsa-miR-1305, hsa-miR-1306-5p, hsa-miR-1307-3p, hsa-miR-1307-5p, hsa-miR-130a-3p, hsa-miR-130a-5p, hsa-miR-130b-3p, hsa-miR-130b-5p, hsa-miR-132-3p, hsa-miR-132-5p, hsa-miR-1322, hsa-miR-1323, hsa-miR-133a-3p, hsa-miR-133a-5p, hsa-miR-133b, hsa-miR-134-3p, hsa-miR-134-5p, hsa-miR-1343-3p,
hsa-miR-1343-5p, hsa-miR-135a-3p, hsa-miR-135a-5p, hsa-miR-135b-5p, hsa-miR-136-3p, hsa-miR-136-5p, hsa-miR-137-3p, hsa-miR-138-1-3p, hsa-miR-138-2-3p, hsa-miR-138-5p, hsa-miR-139-3p, hsa-miR-139-5p, hsa-miR-140-3p, hsa-miR-140-5p, hsa-miR-141-3p, hsa-miR-141-5p, hsa-miR-142-3p, hsa-miR-142-5p, hsa-miR-143-3p, hsa-miR-143-5p, hsa-miR-144-3p, hsa-miR-144-5p, hsa-miR-145-3p, hsa-miR-145-5p, hsa-miR-1468-5p,
hsa-miR-1469, hsa-miR-146a-5p, hsa-miR-146b-5p, hsa-miR-147a, hsa-miR-148a-3p, hsa-miR-148a-5p, hsa-miR-148b-3p, hsa-miR-149-3p, hsa-miR-149-5p, hsa-miR-150-3p, hsa-miR-150-5p, hsa-miR-151a-3p, hsa-miR-151a-5p, hsa-miR-151b, hsa-miR-152-3p, hsa-miR-152-5p, hsa-miR-153-3p, hsa-miR-153-5p, hsa-miR-154-3p, hsa-miR-154-5p, hsa-miR-155-5p, hsa-miR-15a-3p, hsa-miR-15a-5p, hsa-miR-15b-3p, hsa-miR-15b-5p,
hsa-miR-16-2-3p, hsa-miR-16-5p, hsa-miR-17-3p, hsa-miR-17-5p, hsa-miR-181a-2-3p, hsa-miR-181a-3p, hsa-miR-181a-5p, hsa-miR-181b-3p, hsa-miR-181b-5p, hsa-miR-181c-3p, hsa-miR-181c-5p, hsa-miR-181d-3p, hsa-miR-181d-5p, hsa-miR-182-3p, hsa-miR-182-5p, hsa-miR-1825, hsa-miR-1827, hsa-miR-183-3p, hsa-miR-183-5p, hsa-miR-184, hsa-miR-185-3p, hsa-miR-185-5p, hsa-miR-186-3p, hsa-miR-186-5p, hsa-miR-187-3p,
hsa-miR-187-5p, hsa-miR-188-3p, hsa-miR-188-5p, hsa-miR-18a-3p, hsa-miR-18a-5p, hsa-miR-18b-3p, hsa-miR-18b-5p, hsa-miR-1908-3p, hsa-miR-1908-5p, hsa-miR-1909-3p, hsa-miR-1909-5p, hsa-miR-190a-5p, hsa-miR-191-3p, hsa-miR-191-5p, hsa-miR-1911-3p, hsa-miR-1911-5p, hsa-miR-1912-3p, hsa-miR-1915-3p, hsa-miR-192-3p, hsa-miR-192-5p, hsa-miR-193a-3p, hsa-miR-193a-5p, hsa-miR-193b-3p, hsa-miR-193b-5p, hsa-miR-194-5p,
hsa-miR-195-3p, hsa-miR-195-5p, hsa-miR-196a-5p, hsa-miR-196b-5p, hsa-miR-197-3p, hsa-miR-1973, hsa-miR-1976, hsa-miR-198, hsa-miR-199a-3p, hsa-miR-199a-5p, hsa-miR-199b-3p, hsa-miR-199b-5p, hsa-miR-19a-3p, hsa-miR-19b-1-5p, hsa-miR-19b-3p, hsa-miR-200a-3p, hsa-miR-200a-5p, hsa-miR-200b-3p, hsa-miR-200b-5p, hsa-miR-200c-3p, hsa-miR-202-3p, hsa-miR-202-5p, hsa-miR-203a-3p, hsa-miR-203a-5p, hsa-miR-203b-3p,
hsa-miR-203b-5p, hsa-miR-204-3p, hsa-miR-204-5p, hsa-miR-205-3p, hsa-miR-205-5p, hsa-miR-206, hsa-miR-208a-3p, hsa-miR-208b-3p, hsa-miR-208b-5p, hsa-miR-20a-3p, hsa-miR-20a-5p, hsa-miR-20b-3p, hsa-miR-20b-5p, hsa-miR-21-3p, hsa-miR-21-5p, hsa-miR-210-3p, hsa-miR-210-5p, hsa-miR-211-5p, hsa-miR-2110, hsa-miR-2113, hsa-miR-2115-3p, hsa-miR-212-3p, hsa-miR-212-5p, hsa-miR-214-3p, hsa-miR-214-5p,
hsa-miR-215-3p, hsa-miR-215-5p, hsa-miR-216a-3p, hsa-miR-216a-5p, hsa-miR-216b-3p, hsa-miR-216b-5p, hsa-miR-217-5p, hsa-miR-218-2-3p, hsa-miR-218-5p, hsa-miR-219a-2-3p, hsa-miR-219a-5p, hsa-miR-22-3p, hsa-miR-22-5p, hsa-miR-221-3p, hsa-miR-221-5p, hsa-miR-222-3p, hsa-miR-223-3p, hsa-miR-223-5p, hsa-miR-224-5p, hsa-miR-2278, hsa-miR-23a-3p, hsa-miR-23a-5p, hsa-miR-23b-3p, hsa-miR-23b-5p, hsa-miR-24-1-5p,
hsa-miR-24-2-5p, hsa-miR-24-3p, hsa-miR-25-3p, hsa-miR-26a-1-3p, hsa-miR-26a-2-3p, hsa-miR-26a-5p, hsa-miR-26b-3p, hsa-miR-26b-5p, hsa-miR-27a-3p, hsa-miR-27a-5p, hsa-miR-27b-3p, hsa-miR-27b-5p, hsa-miR-28-3p, hsa-miR-28-5p, hsa-miR-296-3p, hsa-miR-296-5p, hsa-miR-297, hsa-miR-298, hsa-miR-299-3p, hsa-miR-299-5p, hsa-miR-29a-3p, hsa-miR-29b-2-5p, hsa-miR-29b-3p, hsa-miR-29c-3p, hsa-miR-29c-5p,
hsa-miR-301a-3p, hsa-miR-301a-5p, hsa-miR-301b-3p, hsa-miR-302a-3p, hsa-miR-302a-5p, hsa-miR-302b-3p, hsa-miR-302b-5p, hsa-miR-302c-3p, hsa-miR-302c-5p, hsa-miR-302d-3p, hsa-miR-302e, hsa-miR-3064-5p, hsa-miR-3065-5p, hsa-miR-3074-3p, hsa-miR-3074-5p, hsa-miR-30a-3p, hsa-miR-30a-5p, hsa-miR-30b-3p, hsa-miR-30b-5p, hsa-miR-30c-1-3p, hsa-miR-30c-2-3p, hsa-miR-30c-5p, hsa-miR-30d-3p, hsa-miR-30d-5p, hsa-miR-30e-3p,
hsa-miR-30e-5p, hsa-miR-31-5p, hsa-miR-3120-3p, hsa-miR-3120-5p, hsa-miR-3143, hsa-miR-3158-3p, hsa-miR-3160-3p, hsa-miR-3168, hsa-miR-3184-3p, hsa-miR-3184-5p, hsa-miR-3188, hsa-miR-3194-5p, hsa-miR-32-3p, hsa-miR-32-5p, hsa-miR-3200-3p, hsa-miR-3200-5p, hsa-miR-3201, hsa-miR-3202, hsa-miR-320a-3p, hsa-miR-320b, hsa-miR-320c, hsa-miR-320d, hsa-miR-323a-3p, hsa-miR-323a-5p, hsa-miR-323b-3p,
hsa-miR-323b-5p, hsa-miR-324-3p, hsa-miR-324-5p, hsa-miR-325, hsa-miR-326, hsa-miR-328-3p, hsa-miR-328-5p, hsa-miR-329-3p, hsa-miR-329-5p, hsa-miR-330-3p, hsa-miR-330-5p, hsa-miR-331-3p, hsa-miR-331-5p, hsa-miR-335-3p, hsa-miR-335-5p, hsa-miR-337-3p, hsa-miR-337-5p, hsa-miR-338-3p, hsa-miR-338-5p, hsa-miR-339-3p, hsa-miR-339-5p, hsa-miR-33a-3p, hsa-miR-33a-5p, hsa-miR-33b-3p, hsa-miR-33b-5p,
hsa-miR-340-3p, hsa-miR-340-5p, hsa-miR-342-3p, hsa-miR-342-5p, hsa-miR-345-3p, hsa-miR-345-5p, hsa-miR-346, hsa-miR-34a-3p, hsa-miR-34a-5p, hsa-miR-34b-3p, hsa-miR-34b-5p, hsa-miR-34c-3p, hsa-miR-34c-5p, hsa-miR-3529-3p, hsa-miR-3605-3p, hsa-miR-361-3p, hsa-miR-361-5p, hsa-miR-3611, hsa-miR-3613-3p, hsa-miR-3613-5p, hsa-miR-3615, hsa-miR-3617-5p, hsa-miR-362-3p, hsa-miR-362-5p, hsa-miR-3620-3p,
hsa-miR-363-3p, hsa-miR-363-5p, hsa-miR-3646, hsa-miR-365a-3p, hsa-miR-365a-5p, hsa-miR-365b-3p, hsa-miR-3662, hsa-miR-3664-3p, hsa-miR-3665, hsa-miR-3667-5p, hsa-miR-367-3p, hsa-miR-367-5p, hsa-miR-3677-3p, hsa-miR-3679-5p, hsa-miR-3686, hsa-miR-369-3p, hsa-miR-369-5p, hsa-miR-370-3p, hsa-miR-370-5p, hsa-miR-371a-3p, hsa-miR-371a-5p, hsa-miR-372-3p, hsa-miR-372-5p, hsa-miR-373-3p, hsa-miR-373-5p,
hsa-miR-374a-5p, hsa-miR-374b-5p, hsa-miR-374c-3p, hsa-miR-375-3p, hsa-miR-376a-3p, hsa-miR-376a-5p, hsa-miR-376b-3p, hsa-miR-376c-3p, hsa-miR-377-3p, hsa-miR-377-5p, hsa-miR-378a-3p, hsa-miR-378a-5p, hsa-miR-378c, hsa-miR-378d, hsa-miR-378g, hsa-miR-379-3p, hsa-miR-379-5p, hsa-miR-380-3p, hsa-miR-380-5p, hsa-miR-381-3p, hsa-miR-381-5p, hsa-miR-382-3p, hsa-miR-382-5p, hsa-miR-383-3p, hsa-miR-383-5p,
hsa-miR-384, hsa-miR-3909, hsa-miR-3912-3p, hsa-miR-3915, hsa-miR-3928-3p, hsa-miR-3940-3p, hsa-miR-3960, hsa-miR-409-3p, hsa-miR-409-5p, hsa-miR-410-3p, hsa-miR-410-5p, hsa-miR-411-3p, hsa-miR-411-5p, hsa-miR-412-3p, hsa-miR-412-5p, hsa-miR-421, hsa-miR-422a, hsa-miR-423-3p, hsa-miR-423-5p, hsa-miR-424-3p, hsa-miR-424-5p, hsa-miR-425-3p, hsa-miR-425-5p, hsa-miR-4268, hsa-miR-4279,
hsa-miR-4285, hsa-miR-429, hsa-miR-4290, hsa-miR-4292, hsa-miR-4306, hsa-miR-431-3p, hsa-miR-431-5p, hsa-miR-432-3p, hsa-miR-432-5p, hsa-miR-433-3p, hsa-miR-433-5p, hsa-miR-4420, hsa-miR-4429, hsa-miR-4433a-3p, hsa-miR-4433a-5p, hsa-miR-4446-3p, hsa-miR-4448, hsa-miR-4454, hsa-miR-4458, hsa-miR-4473, hsa-miR-448, hsa-miR-4484, hsa-miR-4488, hsa-miR-4492, hsa-miR-4497,
hsa-miR-449a, hsa-miR-449b-5p, hsa-miR-449c-3p, hsa-miR-4508, hsa-miR-450a-1-3p, hsa-miR-450a-2-3p, hsa-miR-450a-5p, hsa-miR-450b-5p, hsa-miR-4516, hsa-miR-4517, hsa-miR-4518, hsa-miR-451a, hsa-miR-451b, hsa-miR-452-3p, hsa-miR-452-5p, hsa-miR-4521, hsa-miR-454-3p, hsa-miR-454-5p, hsa-miR-455-3p, hsa-miR-455-5p, hsa-miR-4646-3p, hsa-miR-4664-3p, hsa-miR-4685-3p, hsa-miR-4732-3p, hsa-miR-4732-5p,
hsa-miR-4739, hsa-miR-4758-5p, hsa-miR-4772-5p, hsa-miR-4785, hsa-miR-4799-5p, hsa-miR-483-3p, hsa-miR-483-5p, hsa-miR-484, hsa-miR-485-3p, hsa-miR-485-5p, hsa-miR-486-3p, hsa-miR-486-5p, hsa-miR-487a-3p, hsa-miR-487a-5p, hsa-miR-487b-3p, hsa-miR-487b-5p, hsa-miR-488-3p, hsa-miR-489-3p, hsa-miR-489-5p, hsa-miR-490-3p, hsa-miR-490-5p, hsa-miR-491-5p, hsa-miR-492, hsa-miR-493-3p, hsa-miR-493-5p,
hsa-miR-494-3p, hsa-miR-494-5p, hsa-miR-495-3p, hsa-miR-495-5p, hsa-miR-496, hsa-miR-497-5p, hsa-miR-498-5p, hsa-miR-499a-5p, hsa-miR-500a-3p, hsa-miR-500a-5p, hsa-miR-501-3p, hsa-miR-501-5p, hsa-miR-5010-3p, hsa-miR-502-3p, hsa-miR-502-5p, hsa-miR-503-5p, hsa-miR-504-3p, hsa-miR-504-5p, hsa-miR-505-3p, hsa-miR-505-5p, hsa-miR-506-3p, hsa-miR-507, hsa-miR-508-3p, hsa-miR-508-5p, hsa-miR-509-3p,
hsa-miR-510-3p, hsa-miR-510-5p, hsa-miR-511-3p, hsa-miR-511-5p, hsa-miR-512-3p, hsa-miR-512-5p, hsa-miR-513a-3p, hsa-miR-513a-5p, hsa-miR-513b-5p, hsa-miR-513c-5p, hsa-miR-514a-3p, hsa-miR-515-3p, hsa-miR-515-5p, hsa-miR-516a-3p, hsa-miR-516b-3p, hsa-miR-516b-5p, hsa-miR-517-5p, hsa-miR-517a-3p, hsa-miR-517b-3p, hsa-miR-517c-3p, hsa-miR-5189-3p, hsa-miR-5189-5p, hsa-miR-518a-3p, hsa-miR-518a-5p, hsa-miR-518b,
hsa-miR-518c-3p, hsa-miR-518c-5p, hsa-miR-518d-3p, hsa-miR-518d-5p, hsa-miR-518e-3p, hsa-miR-518e-5p, hsa-miR-518f-3p, hsa-miR-518f-5p, hsa-miR-519a-3p, hsa-miR-519a-5p, hsa-miR-519b-3p, hsa-miR-519b-5p, hsa-miR-519c-3p, hsa-miR-519c-5p, hsa-miR-519d-5p, hsa-miR-519e-3p, hsa-miR-519e-5p, hsa-miR-520a-3p, hsa-miR-520a-5p, hsa-miR-520b-3p, hsa-miR-520c-3p, hsa-miR-520c-5p, hsa-miR-520d-3p, hsa-miR-520d-5p, hsa-miR-520e-3p,
hsa-miR-520f-3p, hsa-miR-520g-3p, hsa-miR-520g-5p, hsa-miR-520h, hsa-miR-521, hsa-miR-522-3p, hsa-miR-522-5p, hsa-miR-523-3p, hsa-miR-523-5p, hsa-miR-524-5p, hsa-miR-525-3p, hsa-miR-525-5p, hsa-miR-526a-5p, hsa-miR-526b-3p, hsa-miR-526b-5p, hsa-miR-527, hsa-miR-532-3p, hsa-miR-532-5p, hsa-miR-539-3p, hsa-miR-539-5p, hsa-miR-541-3p, hsa-miR-541-5p, hsa-miR-542-3p, hsa-miR-542-5p, hsa-miR-543,
hsa-miR-544a, hsa-miR-545-3p, hsa-miR-545-5p, hsa-miR-548a-5p, hsa-miR-548c-5p, hsa-miR-548d-5p, hsa-miR-548e-3p, hsa-miR-548e-5p, hsa-miR-549a-3p, hsa-miR-550a-3p, hsa-miR-550a-5p, hsa-miR-550b-2-5p, hsa-miR-551a, hsa-miR-551b-3p, hsa-miR-551b-5p, hsa-miR-554, hsa-miR-557, hsa-miR-563, hsa-miR-564, hsa-miR-5698, hsa-miR-5701, hsa-miR-571, hsa-miR-572, hsa-miR-573, hsa-miR-574-3p,
hsa-miR-574-5p, hsa-miR-575, hsa-miR-576-3p, hsa-miR-576-5p, hsa-miR-577, hsa-miR-578, hsa-miR-579-5p, hsa-miR-582-5p, hsa-miR-583, hsa-miR-584-3p, hsa-miR-584-5p, hsa-miR-585-3p, hsa-miR-585-5p, hsa-miR-589-3p, hsa-miR-589-5p, hsa-miR-590-3p, hsa-miR-590-5p, hsa-miR-592, hsa-miR-593-3p, hsa-miR-593-5p, hsa-miR-595, hsa-miR-597-5p, hsa-miR-598-3p, hsa-miR-601, hsa-miR-602,
hsa-miR-603, hsa-miR-605-5p, hsa-miR-608, hsa-miR-609, hsa-miR-610, hsa-miR-611, hsa-miR-612, hsa-miR-613, hsa-miR-6131, hsa-miR-614, hsa-miR-615-3p, hsa-miR-615-5p, hsa-miR-616-5p, hsa-miR-617, hsa-miR-618, hsa-miR-619-5p, hsa-miR-621, hsa-miR-622, hsa-miR-623, hsa-miR-624-5p, hsa-miR-625-3p, hsa-miR-625-5p, hsa-miR-627-5p, hsa-miR-628-3p, hsa-miR-628-5p,
hsa-miR-629-3p, hsa-miR-629-5p, hsa-miR-630, hsa-miR-631, hsa-miR-632, hsa-miR-634, hsa-miR-636, hsa-miR-637, hsa-miR-638, hsa-miR-640, hsa-miR-641, hsa-miR-642a-5p, hsa-miR-643, hsa-miR-645, hsa-miR-646, hsa-miR-647, hsa-miR-648, hsa-miR-649, hsa-miR-650, hsa-miR-651-3p, hsa-miR-651-5p, hsa-miR-6513-3p, hsa-miR-6515-3p, hsa-miR-652-3p, hsa-miR-652-5p,
hsa-miR-654-3p, hsa-miR-654-5p, hsa-miR-655-3p, hsa-miR-655-5p, hsa-miR-656-5p, hsa-miR-657, hsa-miR-658, hsa-miR-660-3p, hsa-miR-660-5p, hsa-miR-661, hsa-miR-662, hsa-miR-663a, hsa-miR-664a-3p, hsa-miR-664a-5p, hsa-miR-664b-3p, hsa-miR-665, hsa-miR-668-3p, hsa-miR-671-3p, hsa-miR-671-5p, hsa-miR-6722-5p, hsa-miR-675-5p, hsa-miR-676-3p, hsa-miR-6769b-3p, hsa-miR-7-1-3p, hsa-miR-7-5p,
hsa-miR-708-3p, hsa-miR-708-5p, hsa-miR-711, hsa-miR-744-3p, hsa-miR-744-5p, hsa-miR-758-3p, hsa-miR-758-5p, hsa-miR-760, hsa-miR-765, hsa-miR-766-3p, hsa-miR-767-3p, hsa-miR-767-5p, hsa-miR-769-3p, hsa-miR-769-5p, hsa-miR-770-5p, hsa-miR-7974, hsa-miR-7975, hsa-miR-873-3p, hsa-miR-873-5p, hsa-miR-874-3p, hsa-miR-874-5p, hsa-miR-876-3p, hsa-miR-876-5p, hsa-miR-877-3p, hsa-miR-877-5p,
hsa-miR-885-3p, hsa-miR-885-5p, hsa-miR-887-3p, hsa-miR-888-3p, hsa-miR-889-3p, hsa-miR-889-5p, hsa-miR-891a-5p, hsa-miR-892b, hsa-miR-9-3p, hsa-miR-9-5p, hsa-miR-921, hsa-miR-92a-1-5p, hsa-miR-92a-3p, hsa-miR-92b-3p, hsa-miR-92b-5p, hsa-miR-93-3p, hsa-miR-93-5p, hsa-miR-933, hsa-miR-935, hsa-miR-936, hsa-miR-937-3p, hsa-miR-939-5p, hsa-miR-940, hsa-miR-941, hsa-miR-942-5p,
hsa-miR-943, hsa-miR-95-3p, hsa-miR-95-5p, hsa-miR-96-3p, hsa-miR-96-5p, hsa-miR-98-3p, hsa-miR-98-5p, hsa-miR-99a-3p, hsa-miR-99a-5p, hsa-miR-99b-3p, hsa-miR-99b-5p

microRNA set: Exosome
